Organism: Mus musculus
Source: Enrichr library Allen Brain Atlas
Set type: genes expressed above or below the brain average in a brain structure
Resource: http://www.brain-map.org/

Up-regulated or higher (301):
Abcb10, Abcc10, Abcc4, Abtb2, Ccr9, Adam32, Adgra3, Agtr2, Ak8, Amn1, Ankib1, Ano7, Apol8, Aqp1, Arg1, Armc2, Asb17, Aste1, Atad2b, Atf1, Atp1a4, Atp6v1g3, Atpsckmt, Bace1, Baz2b,
Bcas1, Bcl2a1a, C14ORF159, C16ORF72, C1ORF116, C1ORF158, C1ORF228, C2ORF82, C5ar1, C9ORF50, Cad, Calhm4, Card11, Card9, Casq1, Cass4, Cblc, Ccdc126, Ccdc14, Ccnd3, Ccno, Ccr2, Ccr3, Ccr5, Ccr7,
CCT8L2, Cd2ap, Cdkn2aip, Cfap263, Cfap65, Cfh, Cfl2, Cgrrf1, Chst3, Cidec, Ckap2, Cklf, Clic3, Cmc1, Cnot2, Ccr4, Coro2a, Cpm, Cst8, CST9L, Ctnna1, Cwf19l2, Cxcl12, CYP2C8, Ddx19b,
Ddx31, Ddx59, Dio1, Dmc1, Dmp1, Dmrt3, Dnai7, Dok7, Eaf1, Eci2, Efs, Eif2a, Elk4, Elmo3, Elovl5, Elovl7, Emx2, Epas1, Esrp2, Esrrb, Esrrg, F2rl3, F5, F9, Fam111a,
Fam13c, Fam8a1, Fbln7, Fbn2, Fbxo24, Fbxo40, Fbxw10, Fbxw8, Fchsd2, Fermt3, Fgf23, FLJ22184, Fn1, Foxd4, Fscn2, Fzd9, Gbgt1, Gen1, Gfer, Gimap1-gimap5, Gne, Golga4, Gp1ba, Grin2d, Gsc,
Gsto1, Gtf2b, H1f6, H2aj, Hadha, Hars1, Has1, Hbp1, Hccs, Helq, Hesx1, Hibch, Higd1b, Hmgxb4, Dap, Il12rb2, Il17d, Il2ra, Ints2, Iqcf5, Itga2, Itga9, Itgb1bp2, Itgb3bp, Itpr2,
Itprid1, Kazald1, Kcnrg, Kctd10, KIAA1614, KIAA1919, Kirrel1, Kl, Krtdap, Lama3, Lcmt2, Lcorl, Lgals1, Lmod2, LOC101928991, Loxl2, Lrfn4, Lrp10, Lrp2bp, Lrrc1, Lrrc10b, Lrrc8a, Lypd4, Mat1a, Mbnl1,
Med21, Med4, Mgmt, Mipol1, Mms22l, Mrm3, Mrps11, Msc, Mucl3, Myh3, Mynn, Myo6, Myom2, Naalad2, Nat9, Ndufs6, Nectin4, Nop10, Npb, Nr0b2, Nup37, Odad4, Ogdhl, Orai3, Otx2,
Papolb, Pcdhb2, Pcnx3, Pcolce2, Pdcd2, Pde6h, Pear1, Pfn3, Pi4k2b, Pla2g12a, Plau, Plcd4, Pld1, Plod1, Ppig, Ppp1r14b, Pkd2, Prmt9, Prps2, Prr15, Pstpip2, Ptafr, Ptger1, Pth, Rbak,
Rftn2, Ribc1, Rpp14, Rpusd4, Rragb, Rxfp2, S100a1, S100a8, Saxo6, Sdf2, She, Slc24a5, Slc25a13, Slc25a31, Slc28a1, Slc35e3, Slc40a1, Slc4a5, Slc6a4, Smyd4, Socs4, Sorbs3, Sox17, Spem1, Spg11,
Spr, Ssbp1, Sstr5, Stard9, Syt3, Tal2, TAS2R40, Tbc1d9, Tcf15, Tchp, Tgfbrap1, Tifa, Timm8a1, Tk1, Tmem207, Tmem238, Tomm40l, Tpp2, Trex2, Trim14, Trpm5, Tsen15, Tshb, Tspan12, Ube2l6,
Ube2v2, Ubxn10, Ufd1, Unc45b, Unc5cl, Wdfy2, Wdr59, Wdsub1, Yipf6, Zbbx, Zbtb8os, Zcchc4, Zdhhc1, Zdhhc3, Zfp217, Zfp511, Zkscan5, Zmat1, Zmym1, ZNF180, ZNF274, ZNF420, ZNF449, ZNF454, ZNF471,
ZNF558

Down-regulated or lower (300):
Aarsd1, Ablim3, Actn2, Adam17, Adam20, Adcy6, Adcyap1, Agap2, Ahsg, Akr1b10, Alox12, Alppl2, Ankrd44, Ano2, Anpep, Anxa13, Armc5, Arrdc2, Astn1, Atg10, Atxn2l, Avpr1a, Awat2, B3galnt1, Bcl3,
Bdnf, Bet1, Bicdl2, Boll, Borcs5, Bpifb4, Bspry, C12ORF56, C1qtnf2, Hpca, Cacna1e, Camk2a, Cartpt, Cbln2, Cbx7, Ccdc116, Ccnd1, Ccne2, Cd163, Cd300c, Cd3d, Cd46, Cd5l, Cdh11, Cdk20,
Cebpe, Celf5, Cenpm, Chd1l, Clcc1, Cldn6, Cldn8, Clec4g, Cnga4, Cnot3, Cntnap3, Col25a1, Commd10, Copz1, Copz2, Cpne5, Cpne7, Crabp1, Crtc2, Cryl1, Cryz, Csf3, Ctxn2, Cwc15, Cwh43,
Cyb561d2, Cyc1, CYP2C9, Cyth2, Dcaf7, Dmbt1, Dmbx1, Doc2a, Dpagt1, Dph3, Dtx2, Edc4, Eddm3b, Eef1b2, Egln3, Eif4ebp1, Eif4enif1, Eps8l2, Eps8l3, Eras, Ercc8, Erp27, Exosc2, Farp2, Fblim1,
Fbxl5, Fcgr2b, Fermt2, Flrt1, Flrt3, Folr2, Fxyd7, Gap43, Gas7, Gata5, Gch1, Gfpt2, Gfra3, Gjb3, Glt6d1, Gnai2, Gorasp2, Gpm6a, Gpr55, Gria1, Grm7, Gsto2, Gtf2a2, Gucy1b1, Hacl2,
Hhat, Hpcal4, Hpx, Hspa13, Hyal1, Ifit1bl2, Igfbp3, Iglon5, Igsf6, Il13ra1, Il17b, Il1r2, Il1rapl1, Il34, Irf7, Itga11, Kat8, Kcna5, Kcnq5, Kel, Kif18b, Klk5, Kprp, Las1l, Lct,
Lctl, Ldb1, Lgi4, LOC728392, Lox, Lrit1, Lrrc40, Lrrc8d, Lsm10, Ltf, Ly6h, Lypd6, Lyplal1, Mansc1, Masp2, Matk, Mbl2, Mcfd2, Mdfi, Med7, Mfsd2a, Miox, Mrpl14, Mta1, Myod1,
Myoz1, Mzf1, Naa35, Nck2, Nme3, Nos3, Npepl1, Npy, Tec, Nsd3, Nudt6, Nxph2, Ociad2, OR13C8, OR2T8, Or2v2, Or4k1, Or4m1, P2ry10, Pbk, Pcca, Pcdh1, Pcdhga11, Pcsk1, Pdyn,
Pfn4, Ggt1, Pias2, Pja2, Pkn2, Plscr1, Pof1b, Poglut2, Prex1, Prkar2b, Prkg2, Prr9, Prrc2b, Psd, Psmb8, Ptpn5, Ptprt, Ptx3, Pudp, Qpct, Rab11fip3, Ramp2, Rasgrp2, Rfc4, Ripply3,
Rnase9, Zfp36, Rnf2, Rpl30, Rptn, Rras2, Rspo2, Rxfp3, Rxrg, Samsn1, Scn3b, Scyl3, Sebox, Sema3c, Sema3d, Sestd1, Setbp1, Sez6l, Sh3bp2, Sh3yl1, Slc25a35, Slc25a38, Slc26a5, Slc35a1, Slc66a1,
Slc7a7, Snap29, Sox6, Spag5, Spint1, Spopl, Srsf3, Sult1c2, Tcea1, Tcf20, Tef, Tent5b, Tfap2d, Thsd4, Thumpd1, Tial1, Timp2, Tlr9, TMEM110-MUSTN1, Tmem183a, Tnfaip8l1, Tnfsf13, Tnfsf15, Trhde, Trim27,
Trpv1, Tsga13, Tspan10, Tspan15, Tssc4, Ube2k, Ugt2b5, Uhrf1, Unc93a, Ung, Usp18, Usp19, Utp18, Vangl2, Vgf, Vip, Vipr2, Vwa5a, Wdr72, Wrnip1, Xkr5, Yipf5, Zdhhc18, Zfp263, Zfp667

Set: Nucleus y
